PNMA8A (Homo sapiens): relations recorded in MSigDB transcription factor motif sets

PNMA8A has its expression controlled by ESRRA; MYC.